Organism: Canis lupus familiaris
Source: Gene Ontology annotations
Aspect: molecular function
Evidence codes: IBA biological aspect of ancestor; IEA electronic annotation

Genes annotated directly (2):
- ACAA1 (acetyl-CoA acyltransferase 1): enables, IEA
- ACOX2: enables, IBA

GO term: long-chain fatty acyl-CoA oxidase activity
Catalysis of the reaction: a long-chain 2,3-saturated fatty acyl-CoA + O2 = a long-chain (2E)-enoyl-CoA + H2O2.
Identifier: GO:0120524
Parent terms: is a acyl-CoA oxidase activity
